# phosphopantothenoylcysteine decarboxylase activity

Organism: Rattus norvegicus
Source: Gene Ontology annotations
Aspect: molecular function
Evidence codes: ISO sequence orthology

Catalysis of the reaction: N-[(R)-4-phosphonatopantothenoyl]-L-cysteinate + H+ = CO2 + pantetheine 4'-phosphate.

Genes annotated directly (1):
- Ppcdc (phosphopantothenoylcysteine decarboxylase): enables, ISO

Identifier: GO:0004633
Parent terms: is a carboxy-lyase activity
